# Reflex, Anal, Absent

Organism: Homo sapiens
Source: DisGeNET, curated associations
Class: Finding

Associated genes (5):
- ABAT (4-aminobutyrate aminotransferase): score 0.30; CTD; 1 papers
- CHRNB2 (cholinergic receptor nicotinic beta 2 subunit): score 0.30; CTD; 1 papers
- PMP22 (peripheral myelin protein 22): score 0.30; CTD; 1 papers
- ATXN7 (ataxin 7): score 0.30; CTD; 1 papers
- TTPA (alpha tocopherol transfer protein): score 0.30; CTD; 1 papers

UMLS: C0576612
